Organism: Mus musculus
Source: Alliance of Genome Resources curated wild-type expression
Aspect: anatomical structure

Genes expressed here (11):
- Prl2c2 (prolactin family 2, subfamily c, member 2): (TS15, RNA in situ) PMID:22987638
- Plac1 (placental specific protein 1): (TS13, RNA in situ) PMID:29055961
- Flt1 (FMS-like tyrosine kinase 1): (TS14, RNA in situ) PMID:7647376
- Lamb1 (laminin B1): (TS13, RNA in situ) PMID:8286607
- Prl3d1 (prolactin family 3, subfamily d, member 1): (TS15, RNA in situ) PMID:9671946; (TS15, RNA in situ) PMID:22987638; 1 more
- Prl4a1 (prolactin family 4, subfamily a, member 1): (TS15, RNA in situ) PMID:26498204
- Vegfa (vascular endothelial growth factor A): (TS14, RNA in situ) PMID:9401819
- Thbd (thrombomodulin): (TS13, knock-in reporter) PMID:8681807
- Pgf (placental growth factor): (TS14, RNA in situ) PMID:9401819
- Prl3b1 (prolactin family 3, subfamily b, member 1): (TS15, RNA in situ) PMID:9671946
- Hopx (HOP homeobox): (TS15, RNA in situ) PMID:17576768

Structure: secondary trophoblast giant cell
Identifier: EMAPA:31875
Parent terms: is a trophoblast giant cell; part of ectoplacental cone
